intracellular water homeostasis
Caenorhabditis elegans, Gene Ontology annotations

A homeostatic process involved in the maintenance of a steady state level of water within a cell.

Identifier: GO:0009992
Synonyms: cellular water homeostasis
Parent terms: is a cell volume homeostasis; is a intracellular chemical homeostasis
Aspect: biological process
Evidence codes: IBA biological aspect of ancestor; IMP mutant phenotype

Genes annotated directly (5):
- aqp-10 (Putative aquaporin-10): involved in, IBA
- aqp-11 (Aquaporin): involved in, IBA
- aqp-9 (Aquaporin): involved in, IBA
- cyk-3 (Ubiquitin carboxyl-terminal hydrolase cyk-3): involved in, IMP (happens during WBls:0000003) PMID:12006614
- vha-19 (V-type proton ATPase subunit S1): involved in, IMP PMID:22768351
